GAGE1
Homo sapiens, Harmonizome dataset Pathway Commons Protein-Protein Interactions

G antigen 1. This gene belongs to a family of genes that are expressed in a variety of tumors but not in normal tissues, except for the testis. The sequences of the family members are highly related but differ by scattered nucleotide substitutions. The antigenic peptide YRPRPRRY, which is also encoded by several other family members, is recognized by autologous cytolytic T lymphocytes. Nothing is presently known about the function of this protein. Alternative splicing results in multiple transcript variants. [provided by RefSeq, Jun 2010] (NCBI Entrez Gene Database, 2543)

Link: http://www.ncbi.nlm.nih.gov/gene/2543
Set type: interacting protein
Association: protein-protein associations from low-throughput or high-throughput protein-protein interaction data
Measurement: association by data aggregation

Genes (1):
- APP (amyloid beta precursor protein)
